Relations of Homo sapiens YES1 in curated interaction databases, through Pathway Commons

YES1 interacts with ABI1 (IntAct) [PMID 20598684]; ACBD7 (IntAct/BioGRID) [PMID 28514442]; ACSL3 (BioGRID) [PMID 20605918]; ADAM10 (IntAct) [PMID 25036101]; ADAM12 (HPRD) [PMID 11127814]; ADAM15 (IntAct/BioGRID/HPRD) [PMID 16374509]; AFDN (BioGRID) [PMID 34079125]; AFG3L2 (BioGRID) [PMID 36736316]; AHCY (IntAct) [PMID 28877994]; AIP (IntAct/BioGRID) [PMID 28514442]; ALOX5 (IntAct) [PMID 24860872]; AMOTL2 (IntAct/BioGRID) [PMID 32296183]; ANKRD12 (BioGRID) [PMID 26186194]; ANKRD54 (BioGRID) [PMID 36736316]; ANLN (IntAct/BioGRID) [PMID 26496610, 31586073, 33961781]; AR (IntAct/BioGRID) [PMID 24728074, 32814769]; ARF6 (BioGRID) [PMID 34079125]; ARRB1 (IntAct/BioGRID) [PMID 17620599]; ASAP2 (IntAct) [PMID 35044719]; ATG16L1 (BioGRID) [PMID 37689310]; ATP6V0D2 (BioGRID) [PMID 33961781]; ATP6V1E1 (BioGRID) [PMID 22939629]; B3GAT1 (BioGRID) [PMID 34079125]; BCAR1 (IntAct/BioGRID) [PMID 32296183]; BCLAF1 (IntAct/BioGRID) [PMID 31980649].
YES1 interacts with BECN1 (IntAct/BioGRID) [PMID 25814554]; BICD2 (IntAct/BioGRID) [PMID 32296183]; BLMH (BioGRID) [PMID 33961781]; BSG (BioGRID) [PMID 34709727]; BTF3 (BioGRID) [PMID 33961781]; C11orf52 (BioGRID) [PMID 34079125]; C1QL4 (IntAct/BioGRID) [PMID 28514442]; C1orf94 (IntAct/BioGRID) [PMID 25416956]; CALCOCO2 (BioGRID) [PMID 33545068]; CALM1 (IntAct/BioGRID) [PMID 31980649]; CALM2 (IntAct/BioGRID) [PMID 31980649]; CALM3 (IntAct/BioGRID) [PMID 31980649]; CAMK2A (IntAct/BioGRID) [PMID 32707033]; CAMK2G (IntAct/BioGRID) [PMID 32707033]; CAMKV (BioGRID) [PMID 33961781]; CARD9 (IntAct/BioGRID) [PMID 32296183]; CASP8 (DIP) [PMID 21713032]; CAV1 (BioGRID/HPRD) [PMID 11039464, 34079125]; CBL (IntAct/BioGRID) [PMID 10829062, 35044719]; CBLB (IntAct/BioGRID) [PMID 32296183]; CBLC (IntAct/BioGRID) [PMID 32296183]; CCDC186 (IntAct/BioGRID) [PMID 28514442, 33961781]; CCDC33 (BioGRID) [PMID 32296183]; CCNL2 (IntAct/BioGRID) [PMID 26186194, 28514442]; CCR1 (IntAct/BioGRID) [PMID 26186194, 28514442].
YES1 interacts with CCT2 (IntAct/BioGRID) [PMID 31980649]; CCT3 (IntAct/BioGRID) [PMID 31980649]; CCT6A (IntAct/BioGRID) [PMID 31980649]; CD2AP (HPRD) [PMID 10339567]; CD36 (BioGRID/HPRD) [PMID 1715582, 7521304]; CD46 (BioGRID/HPRD) [PMID 11901164]; CDC37 (IntAct/BioGRID) [PMID 25036637, 28514442, 31980649, 33961781]; CDC42 (BioGRID) [PMID 31871319]; CDCP1 (IntAct/DIP) [PMID 21233420, 21725358]; CDH1 (BioGRID) [PMID 12640114]; CDK1 (IntAct/BioGRID) [PMID 31980649]; CDK20 (BioGRID) [PMID 33961781]; CDK9 (BioGRID) [PMID 27684187]; CDKN1B (IntAct/HPRD) [PMID 17254967]; CENPK (BioGRID) [PMID 33961781]; CENPM (BioGRID) [PMID 33961781]; CEP15 (BioGRID) [PMID 33961781]; CEP43 (BioGRID) [PMID 33961781]; CEP57L1 (IntAct/BioGRID) [PMID 32296183]; CEP83 (IntAct/BioGRID) [PMID 32296183]; CERS2 (BioGRID) [PMID 33961781]; CFTR (IntAct) [PMID 29924966, 31324722, 36012204]; CHERP (IntAct/BioGRID) [PMID 31980649]; CHMP1A (IntAct/BioGRID) [PMID 32296183]; CIMAP3 (BioGRID) [PMID 26186194].
YES1 interacts with CLDN4 (BioGRID) [PMID 36237976]; CPSF6 (IntAct/BioGRID) [PMID 32296183]; CRKL (IntAct/BioGRID) [PMID 32296183]; CSF1R (BioGRID/HPRD) [PMID 7681396]; CSNK1G2 (BioGRID) [PMID 33961781]; CSNK1G3 (BioGRID) [PMID 33961781]; CTNNB1 (IntAct) [PMID 23245941]; CTNND1 (BioGRID) [PMID 12640114, 36736316]; CTTN (IntAct/BioGRID) [PMID 16631103, 28877994]; CUL7 (BioGRID) [PMID 24711643]; CXADR (BioGRID) [PMID 34079125]; CYFIP1 (BioGRID) [PMID 36736316]; CYFIP2 (BioGRID) [PMID 36736316]; CYP2S1 (IntAct/BioGRID) [PMID 28514442]; CYP51A1 (BioGRID) [PMID 26186194]; CYSRT1 (IntAct) [PMID 32296183]; DBN1 (IntAct/BioGRID) [PMID 26496610]; DDIT4L (IntAct/BioGRID) [PMID 32296183]; DDR1 (IntAct) [PMID 22057045]; DENND2B (IntAct) [PMID 35044719]; DENND2C (IntAct/BioGRID) [PMID 32296183]; DES (IntAct/BioGRID) [PMID 32296183]; DHX15 (IntAct/BioGRID) [PMID 31980649]; DIRAS3 (BioGRID) [PMID 34079125]; DLG4 (HPRD) [PMID 9892651].
YES1 interacts with DMRTB1 (IntAct) [PMID 35044719]; DNAJC5 (BioGRID) [PMID 33957083]; DNAJC5B (BioGRID) [PMID 33957083]; DOK1 (BioGRID/HPRD) [PMID 11071635]; DOK2 (IntAct/BioGRID) [PMID 32296183]; DPP4 (BioGRID) [PMID 34709727]; DSC3 (IntAct/BioGRID) [PMID 32707033]; DTX2 (BioGRID) [PMID 35198878]; DTX3 (IntAct/BioGRID) [PMID 32296183]; DUSP22 (IntAct/BioGRID) [PMID 28514442]; DVL2 (IntAct/BioGRID) [PMID 21516116]; DYNLT1 (BioGRID) [PMID 22939629, 28718761]; ECM1 (IntAct/BioGRID) [PMID 32707033]; EFS (IntAct/BioGRID) [PMID 32296183]; EGFR (IntAct/BioGRID) [PMID 15657067, 22973453, 23866081, 24797263]; EIF4G3 (IntAct) [PMID 35044719]; ELAVL1 (BioGRID) [PMID 19322201]; EPHB2 (BioGRID) [PMID 9632142]; ERAP1 (BioGRID) [PMID 35831314]; ERBB2 (BioGRID) [PMID 22973453]; ERBB3 (BioGRID) [PMID 22973453]; ERBB4 (BioGRID) [PMID 22973453]; ERH (IntAct/BioGRID) [PMID 31980649]; ERLEC1 (BioGRID) [PMID 33961781]; ESR1 (IntAct/BioGRID) [PMID 31527615].
YES1 interacts with ESR2 (BioGRID) [PMID 29509190]; EZR (BioGRID) [PMID 34079125]; F2RL1 (BioGRID) [PMID 33961781]; FADD (DIP) [PMID 21713032]; FAF2 (BioGRID) [PMID 22939629]; FAM13A (BioGRID) [PMID 33961781]; FAM20C (BioGRID) [PMID 32149426]; FAS (IntAct/DIP/BioGRID) [PMID 18328427, 21713032]; FASLG (IntAct/BioGRID) [PMID 19807924]; FFAR1 (BioGRID) [PMID 33961781]; FGFR1 (BioGRID) [PMID 16631103]; FGR (IntAct/BioGRID) [PMID 28514442, 31980649, 33961781]; FLACC1 (IntAct/BioGRID) [PMID 32296183]; FLOT1 (BioGRID) [PMID 22936677, 33961781]; FLOT2 (BioGRID) [PMID 33961781]; FLRT1 (BioGRID) [PMID 33961781]; FLT1 (IntAct/HPRD) [PMID 12509223]; FLT3 (IntAct) [PMID 28086240]; FN1 (IntAct/BioGRID) [PMID 19738201]; FTH1 (BioGRID) [PMID 33961781]; FUNDC1 (IntAct/BioGRID) [PMID 25416956, 31515488]; FXR1 (IntAct/BioGRID) [PMID 32296183]; FXR2 (IntAct/BioGRID) [PMID 25416956, 32296183]; FYN (IntAct/DIP/BioGRID/HPRD) [PMID 1544885, 12640114, 21233420, 28514442, 33961781]; FYTTD1 (BioGRID) [PMID 26186194].
YES1 interacts with G3BP1 (BioGRID) [PMID 26777405]; GAB1 (IntAct/BioGRID) [PMID 24728074]; GABRA1 (BioGRID) [PMID 36030824]; GAS8 (IntAct/BioGRID) [PMID 32296183]; GFAP (IntAct/BioGRID) [PMID 32296183]; GJA1 (BioGRID) [PMID 34079125]; GJB7 (IntAct/BioGRID) [PMID 28514442]; GJD3 (BioGRID) [PMID 34079125]; GLUL (BioGRID) [PMID 35831314]; GP2 (HPRD) [PMID 11039464]; GP6 (IntAct/DIP) [PMID 1715582, 19940238]; GPR35 (BioGRID) [PMID 26186194]; GPRC5B (BioGRID) [PMID 33961781]; GRPEL2 (BioGRID) [PMID 26186194]; GSN (IntAct/BioGRID) [PMID 32707033]; HASPIN (IntAct/BioGRID) [PMID 32707033]; HDAC6 (BioGRID) [PMID 35676659]; HEXIM1 (BioGRID) [PMID 29845934]; HNRNPC (IntAct/BioGRID) [PMID 31980649]; HNRNPCL1 (IntAct/BioGRID) [PMID 31980649]; HNRNPH1 (BioGRID) [PMID 22939629, 26760575]; HOXB5 (IntAct/BioGRID) [PMID 26186194, 28514442, 33961781]; HRAS (IntAct/BioGRID) [PMID 30194290, 30639242]; HSP90AA1 (IntAct/BioGRID) [PMID 22939624, 31980649]; HSP90AA4P (IntAct) [PMID 28514442].
YES1 interacts with HSP90AA5P (IntAct/BioGRID) [PMID 28514442, 33961781]; HSP90AB1 (IntAct/BioGRID) [PMID 22939624, 31980649]; HSP90AB3P (IntAct/BioGRID) [PMID 28514442, 31980649, 33961781]; HSP90AB4P (IntAct/BioGRID) [PMID 28514442, 33961781]; HSPA1A (BioGRID) [PMID 31980649]; HSPA1B (BioGRID) [PMID 31980649]; HSPA7 (BioGRID) [PMID 31980649]; HSPA8 (IntAct/BioGRID) [PMID 31980649, 32687490]; HSPA9 (BioGRID) [PMID 36736316]; HSPB1 (IntAct/BioGRID) [PMID 32707033]; IFITM1 (BioGRID) [PMID 34709727]; IFITM3 (BioGRID) [PMID 34709727]; IFT52 (IntAct) [PMID 35044719]; IGSF9B (BioGRID) [PMID 36736316]; IKZF3 (IntAct/BioGRID) [PMID 32296183]; IL1R1 (BioGRID) [PMID 7499252]; ILF2 (BioGRID) [PMID 22939629]; INPP5D (IntAct) [PMID 35044719]; IRS4 (IntAct) [PMID 35044719]; ITGB4 (HPRD) [PMID 11684709]; JAK2 (HPRD) [PMID 8702385]; JAKMIP1 (IntAct/BioGRID) [PMID 32296183]; JSRP1 (BioGRID) [PMID 26186194]; KCNE3 (BioGRID) [PMID 33961781]; KCNJ2 (IntAct) [PMID 32541000].
YES1 interacts with KCNK3 (IntAct) [PMID 36012204]; KDR (HPRD) [PMID 7929439]; KHDRBS1 (IntAct/BioGRID) [PMID 15190072, 22745667, 31413325]; KIF14 (BioGRID) [PMID 31586073]; KIF20A (BioGRID) [PMID 31586073]; KIF23 (BioGRID) [PMID 31586073]; KIFAP3 (IntAct/BioGRID) [PMID 28514442]; KIT (IntAct/BioGRID/HPRD) [PMID 11071635, 24728074]; KMT2A (BioGRID) [PMID 36736316]; KRAS (IntAct/BioGRID) [PMID 27684187, 30194290, 30639242, 34079125]; LAMP1 (IntAct/BioGRID) [PMID 29568061, 34079125]; LAMP2 (BioGRID) [PMID 34079125]; LAMP3 (BioGRID) [PMID 34079125]; LAMTOR1 (BioGRID) [PMID 34079125]; LAMTOR2 (BioGRID) [PMID 33961781]; LAMTOR3 (BioGRID) [PMID 36736316]; LARP7 (BioGRID) [PMID 29845934]; LASP1 (IntAct/BioGRID) [PMID 32296183]; LCK (IntAct/BioGRID) [PMID 31980649, 32707033]; LGALS7 (IntAct) [PMID 32707033]; LGALS7B (IntAct) [PMID 32707033]; LIMA1 (IntAct/BioGRID) [PMID 26496610]; LIMCH1 (BioGRID) [PMID 26186194]; LIN7C (IntAct/BioGRID) [PMID 32296183]; LMAN1 (BioGRID) [PMID 34079125].
YES1 interacts with LYN (BioGRID/HPRD) [PMID 1544885, 33961781, 34079125, 35831314]; MALL (BioGRID) [PMID 33961781]; MAMLD1 (IntAct) [PMID 35044719]; MAP1LC3B (BioGRID) [PMID 33545068]; MAPRE1 (IntAct/BioGRID) [PMID 26496610]; MARCKS (BioGRID) [PMID 34079125]; MED21 (IntAct/BioGRID) [PMID 28514442, 33961781]; MED28 (IntAct/BioGRID) [PMID 16964398]; MET (IntAct/BioGRID) [PMID 24728074]; MSI2 (BioGRID) [PMID 36736316]; MST1R (HPRD) [PMID 8918464]; MTRF1 (BioGRID) [PMID 33961781]; MYC (BioGRID) [PMID 35013218]; MYCN (BioGRID) [PMID 35013218]; MYH9 (IntAct/BioGRID) [PMID 26496610]; MYPN (IntAct) [PMID 35044719]; NAPA (IntAct) [PMID 28877994]; NAPG (IntAct) [PMID 28877994]; NAT10 (BioGRID) [PMID 33961781]; NCSTN (IntAct/BioGRID) [PMID 28514442]; NEDD4 (BioGRID) [PMID 19953087]; NFE2L2 (IntAct) [PMID 34591642]; NFKBIA (BioGRID) [PMID 26186194]; NHERF1 (IntAct/BioGRID) [PMID 10562288]; NIF3L1 (IntAct/BioGRID) [PMID 25416956].
YES1 interacts with NPC2 (BioGRID) [PMID 33961781]; NPHS1 (BioGRID/HPRD) [PMID 12668668, 12846735]; NRAS (IntAct/BioGRID) [PMID 30194290, 30639242]; NRP1 (BioGRID) [PMID 34709727]; NSUN2 (BioGRID) [PMID 26344197]; NUPR1 (BioGRID) [PMID 32780723]; OCLN (BioGRID/HPRD) [PMID 11950934, 34079125]; OCRL (IntAct) [PMID 25107275]; OGT (BioGRID) [PMID 16434389]; OLA1 (BioGRID) [PMID 35831314]; OLIG1 (IntAct/BioGRID) [PMID 25814554]; OPALIN (BioGRID) [PMID 33961781]; PAK2 (IntAct/HPRD) [PMID 16374509]; PAN2 (BioGRID) [PMID 23398456]; PCDHB3 (BioGRID) [PMID 33961781]; PCDHGC3 (IntAct/BioGRID) [PMID 28514442]; PDCD6IP (IntAct/BioGRID/HPRD) [PMID 15557335]; PDGFRB (IntAct/HPRD) [PMID 7685273]; PDLIM7 (IntAct/BioGRID) [PMID 26496610]; PEAR1 (IntAct) [PMID 35044719]; PECAM1 (BioGRID/HPRD) [PMID 10858437]; PEX2 (BioGRID) [PMID 36736316]; PGM3 (BioGRID) [PMID 35831314]; PHGDH (IntAct) [PMID 28877994]; PHKA1 (BioGRID) [PMID 28514442, 33961781].
YES1 interacts with PICK1 (IntAct/BioGRID) [PMID 32296183]; PIGM (BioGRID) [PMID 33961781]; PIK3R1 (BioGRID) [PMID 7499252]; PIK3R3 (IntAct/BioGRID) [PMID 32296183]; PIM3 (IntAct/BioGRID) [PMID 32707033]; PLEKHA7 (IntAct) [PMID 28877994]; POF1B (IntAct/BioGRID) [PMID 32707033]; POLR1A (BioGRID) [PMID 36736316]; PPIAL4G (BioGRID) [PMID 33961781]; PPP1CB (IntAct/BioGRID) [PMID 26496610]; PRKD1 (IntAct/BioGRID) [PMID 31980649]; PRKN (BioGRID) [PMID 35256949, 35509820]; PRUNE2 (IntAct/BioGRID) [PMID 28514442]; PSMA1 (IntAct/BioGRID) [PMID 29568061]; PTEN (BioGRID) [PMID 26561776]; PTK2 (IntAct/BioGRID) [PMID 12558988, 23397142, 25416956, 32296183]; PTPRE (BioGRID/HPRD) [PMID 14980517, 33961781]; PXN (IntAct/BioGRID) [PMID 32296183, 36736316]; RAB11A (BioGRID) [PMID 34079125, 37232246]; RAB25 (BioGRID) [PMID 37232246]; RAB27A (IntAct/BioGRID) [PMID 30833792]; RAB2A (BioGRID) [PMID 34079125]; RAB35 (BioGRID) [PMID 34079125]; RAB5A (BioGRID) [PMID 34079125]; RAB5C (BioGRID) [PMID 34079125].
YES1 interacts with RAB9A (BioGRID) [PMID 34079125]; RAC1 (BioGRID) [PMID 31871319]; RAC2 (BioGRID) [PMID 31871319]; RAC3 (BioGRID) [PMID 31871319]; RAD18 (BioGRID) [PMID 27377895]; RASA1 (BioGRID/HPRD) [PMID 1544885, 35831314]; RBBP6 (BioGRID) [PMID 33961781]; RBM15 (IntAct) [PMID 35044719]; RBM17 (IntAct/BioGRID) [PMID 31980649]; RBM33 (IntAct) [PMID 35044719]; RCBTB2 (BioGRID) [PMID 35271311]; RHOA (BioGRID) [PMID 31871319, 35831314]; RHOB (BioGRID) [PMID 31871319, 34079125]; RHOC (BioGRID) [PMID 31871319]; RHOD (BioGRID) [PMID 31871319]; RHOF (BioGRID) [PMID 31871319]; RHOG (BioGRID) [PMID 31871319]; RHOH (BioGRID) [PMID 31871319]; RHOJ (BioGRID) [PMID 31871319]; RHOQ (BioGRID) [PMID 31871319]; RHOU (BioGRID) [PMID 31871319]; RHOV (BioGRID) [PMID 31871319]; RND1 (BioGRID) [PMID 31871319]; RND2 (BioGRID) [PMID 31871319]; RND3 (BioGRID) [PMID 31871319].
YES1 interacts with RP2 (BioGRID) [PMID 33961781]; RPL10 (IntAct/BioGRID/HPRD) [PMID 12138090, 16741966]; RPN1 (IntAct) [PMID 28877994]; RPRD1B (IntAct) [PMID 28877994]; RPS6KA2 (BioGRID) [PMID 31678930]; RPSA (IntAct) [PMID 28877994]; RRBP1 (IntAct) [PMID 28877994]; RSPRY1 (IntAct) [PMID 28877994]; SAFB (IntAct) [PMID 28877994]; SAMD11 (IntAct) [PMID 35044719]; SDC4 (IntAct) [PMID 28877994]; SEC13 (IntAct) [PMID 28877994]; SEC23A (IntAct) [PMID 28877994]; SEC23B (IntAct) [PMID 28877994]; SEC24C (IntAct) [PMID 28877994]; SEH1L (IntAct) [PMID 28877994]; SEMA7A (IntAct) [PMID 28877994]; SEPHS1 (IntAct) [PMID 28877994]; SEPTIN2 (IntAct) [PMID 28877994]; SEPTIN7 (IntAct) [PMID 28877994]; SERPINB2 (IntAct/BioGRID) [PMID 28514442, 33961781]; SERPINB4 (IntAct/BioGRID) [PMID 32707033]; SERPINH1 (IntAct) [PMID 28877994]; SET (IntAct) [PMID 28877994]; SETD1A (IntAct) [PMID 28877994].
YES1 interacts with SF1 (IntAct) [PMID 28877994]; SF3A1 (IntAct/BioGRID) [PMID 31980649]; SF3A2 (IntAct) [PMID 32296183]; SF3B1 (IntAct/BioGRID) [PMID 31980649]; SF3B2 (IntAct/BioGRID) [PMID 31980649]; SF3B3 (IntAct/BioGRID) [PMID 31980649]; SFPQ (IntAct) [PMID 28877994]; SGF29 (IntAct) [PMID 28877994]; SGTA (IntAct) [PMID 28877994]; SH3GL1 (IntAct) [PMID 28877994]; SH3GLB2 (IntAct/BioGRID) [PMID 32296183]; SH3KBP1 (IntAct) [PMID 28877994]; SHC1 (BioGRID) [PMID 7499252]; SHKBP1 (IntAct) [PMID 28877994]; SIK2 (BioGRID) [PMID 33947818]; SIPA1L3 (IntAct) [PMID 28877994]; SKAP2 (BioGRID) [PMID 29568343]; SLBP (IntAct) [PMID 28877994]; SLC14A1 (BioGRID) [PMID 33961781]; SLC16A14 (BioGRID) [PMID 26186194]; SLC25A11 (IntAct/BioGRID) [PMID 26186194, 28514442]; SLC25A41 (IntAct/BioGRID) [PMID 26186194, 28514442]; SLC30A4 (BioGRID) [PMID 26186194, 33961781]; SLFN11 (BioGRID) [PMID 33863777]; SMN1 (IntAct) [PMID 28877994].
YES1 interacts with SMN2 (IntAct) [PMID 28877994]; SMTN (IntAct) [PMID 28877994]; SNAP23 (BioGRID) [PMID 22939629]; SNCA (BioGRID) [PMID 36634849]; SNRNP70 (IntAct) [PMID 28877994]; SNRPB (IntAct/BioGRID) [PMID 31980649]; SNRPN (IntAct/BioGRID) [PMID 31980649]; SNW1 (IntAct) [PMID 28877994]; SNX9 (IntAct/BioGRID) [PMID 28877994, 36736316]; SOCS1 (BioGRID) [PMID 31101761]; SOCS2 (IntAct/BioGRID) [PMID 32296183]; SOCS3 (IntAct/BioGRID) [PMID 25416956, 32296183]; SOCS7 (IntAct/BioGRID) [PMID 32296183]; SOD1 (IntAct) [PMID 26496610]; SORBS1 (IntAct) [PMID 28877994]; SORBS2 (IntAct) [PMID 28877994]; SOX2 (BioGRID) [PMID 34732716]; SPIN1 (BioGRID) [PMID 33961781]; SPINT1 (IntAct) [PMID 28877994]; SPR (BioGRID) [PMID 36736316]; SPRR2A (IntAct/BioGRID) [PMID 18155796]; SPTAN1 (IntAct) [PMID 28877994]; SPTBN1 (IntAct) [PMID 28877994]; SQSTM1 (IntAct) [PMID 28877994]; SRC (IntAct/DIP/BioGRID/HPRD) [PMID 11039464, 21233420, 28877994, 32707033].
YES1 interacts with SRRM2 (IntAct) [PMID 28877994]; SRRT (IntAct) [PMID 28877994]; SSBP3 (IntAct/BioGRID) [PMID 25416956, 32296183]; SSR1 (IntAct) [PMID 28877994]; STAP2 (IntAct/BioGRID) [PMID 32296183]; STIP1 (BioGRID) [PMID 35831314]; STK38L (BioGRID) [PMID 33961781]; STOM (BioGRID) [PMID 33961781]; STOML2 (IntAct) [PMID 28877994]; STON2 (IntAct) [PMID 28877994]; STX4 (BioGRID) [PMID 35271311]; STX6 (BioGRID) [PMID 34079125]; STX7 (BioGRID) [PMID 34079125]; SYNGR1 (BioGRID) [PMID 33961781]; SYT3 (BioGRID) [PMID 33961781]; SYT6 (IntAct/BioGRID) [PMID 32707033]; TCP1 (IntAct/BioGRID) [PMID 31980649]; TENM1 (IntAct) [PMID 35044719]; TFCP2 (BioGRID) [PMID 31501420]; TGFBR2 (BioGRID) [PMID 33961781]; THAP1 (IntAct/BioGRID) [PMID 25416956, 32296183]; TMEM17 (IntAct/BioGRID) [PMID 26638075]; TMEM185A (IntAct/BioGRID) [PMID 26186194, 28514442, 33961781]; TMEM59 (BioGRID) [PMID 33961781]; TNK2 (IntAct/BioGRID) [PMID 21309750, 35044719].
YES1 interacts with TOP3B (BioGRID) [PMID 34709727]; TP53BP2 (HPRD) [PMID 11278422]; TRAF2 (IntAct/BioGRID) [PMID 25416956, 32296183]; TRAF6 (IntAct/BioGRID) [PMID 25416956, 32296183]; TRIM28 (BioGRID) [PMID 29955894]; TRIM5 (IntAct/BioGRID) [PMID 32296183]; TRIM67 (BioGRID) [PMID 36215168]; TRPV4 (BioGRID/HPRD) [PMID 12538589]; TSGA10IP (IntAct/BioGRID) [PMID 32296183]; TSR1 (BioGRID) [PMID 22939629]; TUBD1 (BioGRID) [PMID 33961781]; TYRO3 (HPRD) [PMID 7537495]; U2SURP (IntAct/BioGRID) [PMID 31980649]; VCAM1 (IntAct) [PMID 22623428]; WDR36 (BioGRID) [PMID 33961781]; WFDC2 (HPRD) [PMID 1715582]; YAP1 (IntAct/BioGRID) [PMID 23245941, 31501420]; ZBTB8A (IntAct/BioGRID) [PMID 25416956, 32296183]; ZC2HC1A (IntAct/BioGRID) [PMID 32296183]; ZCCHC9 (BioGRID) [PMID 33961781]; ZDHHC23 (BioGRID) [PMID 33961781]; ZDHHC5 (IntAct) [PMID 31402609]; ZFPL1 (BioGRID) [PMID 34079125]; ZFYVE27 (BioGRID) [PMID 33961781]; ZNF438 (IntAct/BioGRID) [PMID 32296183].
YES1 interacts with ZNF512B (BIND/IntAct/BioGRID) [PMID 15231748]; ZPBP2 (BioGRID) [PMID 33961781].
YES1 is in a complex with FYN (CORUM) [PMID 1544885]; LYN (CORUM) [PMID 1544885]; RASA1 (CORUM) [PMID 1544885].